# GO0032924 activin receptor signaling pathway

Organism: Homo sapiens
Source: miEAA, miRWalk GO mature

microRNAs (24):
- hsa-let-7a-5p
- hsa-let-7c-5p
- hsa-miR-130a-3p
- hsa-miR-130b-3p
- hsa-miR-148a-3p
- hsa-miR-155-5p
- hsa-miR-15a-5p
- hsa-miR-17-5p
- hsa-miR-182-5p
- hsa-miR-186-5p
- hsa-miR-18a-5p
- hsa-miR-193b-3p
- hsa-miR-197-3p
- hsa-miR-19b-3p
- hsa-miR-200a-3p
- hsa-miR-200b-3p
- hsa-miR-210-3p
- hsa-miR-24-3p
- hsa-miR-26b-5p
- hsa-miR-324-5p
- hsa-miR-335-5p
- hsa-miR-484
- hsa-miR-652-3p
- hsa-miR-7-5p
